# basal laminar drusen

Organism: Homo sapiens
Source: Rat Genome Database disease ontology annotations
Evidence codes: EXP inferred from experiment; IAGP association of genotype and phenotype

A retinal drusen characterized by yellow-white deposits (drusen) that accumulate beneath the retinal pigment epithelium on Bruch membrane and that has material basis in mutations in the CFH gene on chromosome 1q31.3.

Genes annotated directly (1):
- CFH (complement factor H): EXP from CTD; IAGP from ClinVar; IAGP from OMIM; 11 more

Identifier: DOID:0060746
Synonyms: cuticular drusen; drusen of Bruch membrane; grouped drusen, early adult-onset
Parent terms: is a monogenic disease; is a retinal drusen; is a Hereditary Eye Diseases
